# PMC11016256__F4

Organism: Homo sapiens
Source: Harmonizome dataset PFOCR Pathway Figure Associations 2024
Set type: pathway
Association: protein-pathway associations extracted from figures in published literature
Measurement: association by literature curation

Advances in the Study of Non-Coding RNA in the Signaling Pathway of Pulmonary Fibrosis (Pathway Figure Optical Character Recognition, )

Genes (7):
PTEN OGN HMGA2 SMO SMAD3 ITGA6 HMGB1

Study: PMC11016256
Link: https://pfocr.wikipathways.org/figures/PMC11016256__F4.html
